# regulation of the force of heart contraction by cardiac conduction

Organism: Mus musculus
Source: Gene Ontology annotations
Aspect: biological process
Evidence codes: IEA electronic annotation; IMP mutant phenotype; ISO sequence orthology

A cardiac conduction process that modulates the extent of heart contraction, changing the force with which blood is propelled.

Genes annotated directly (2):
- Pln (phospholamban): acts upstream of or within, IMP PMID:10644605
- Slc9a1 (solute carrier family 9 (sodium/hydrogen exchanger), member 1): involved in, IEA; ISO

Identifier: GO:0086092
Parent terms: is a regulation of the force of heart contraction; is a cardiac conduction
